Organism: Homo sapiens
Source: Gene Ontology annotations
Aspect: biological process
Evidence codes: IDA direct assay

Genes annotated directly (1):
- LCMT1 (leucine carboxyl methyltransferase 1): acts upstream of or within, IDA PMID:10600115

GO term: C-terminal protein methylation
The methylation of the C-terminal amino acid of a protein.
Identifier: GO:0006481
Synonyms: C-terminal protein amino acid methylation
Parent terms: is a protein methylation; is a C-terminal protein amino acid modification
